Organism: Homo sapiens
Source: Gene Ontology annotations
Aspect: molecular function
Evidence codes: IDA direct assay

Shown not to apply (1):
- SLC11A2 (solute carrier family 11 member 2): enables, IDA PMID:17109629

GO term: chromium ion transmembrane transporter activity
Enables the transfer of chromium (Cr) ions from one side of a membrane to the other.
Identifier: GO:0070835
Parent terms: is a transmembrane transporter activity
